Organism: Xenopus laevis
Source: Gene Ontology annotations
Aspect: molecular function
Evidence codes: IEA electronic annotation

Genes annotated directly: enables, IEA (12):
glt8d1.L glt8d2.L glt8d2.S gxylt2.S large1.L large2.L large2.S ugt1a1.L ugt1a6.S ugt3a2.L ugt8.L ugt8.S

Further genes annotated to more specific terms (136):
alg13.L, alg13l.L, alg5.L, alg5.S, b3galnt2.L, b3galt1.L, b3galt6.L, b3galt6.S, b3gat1.S, b3gat1l.L, b3gat1l.S, b3gat2.L, b3gat2.S, b3gat3.L, b3gnt2.L, b3gnt2.S, b3gnt3.2.L, b3gnt3.S, b3gnt4.L, b3gnt4.S, b3gnt5.L, b3gnt5.S, b4galnt3.L, b4galnt3.S, b4galnt4.L,
b4galnt4.S, b4galt1.2.S, b4galt1.L, b4galt1.S, b4galt1l.L, b4galt2.L, b4galt2.S, b4galt3.L, b4galt3.S, b4galt3l1.L, b4galt3l1.S, b4galt3l2.L, b4galt3l2.S, b4galt4.L, b4galt4.S, b4galt5.L, b4galt5.S, b4galt6.L, b4galt6.S, b4galt7.L, b4galt7.S, b4gat1.L, c1galt1.L, c1galt1.S, chpf.L,
chpf.S, chpf2.S, chsy1.L, chsy1.S, colgalt1.L, colgalt1.S, colgalt2.L, csgalnact1.L, csgalnact1.S, csgalnact2.L, eogt.L, ext1.L, ext1.S, ext2.L, ext2.S, extl2.L, extl3.L, extl3.S, galnt1.S, galnt10.L, galnt11.L, galnt11.S, galnt13.L, galnt13.S, galnt14.L,
galnt14.S, galnt16.L, galnt2.S, galnt3.L, galnt3.S, galnt5.L, galnt5.S, galnt6.3.L, galnt6.S, gcnt1.L, gcnt2.2.L, gcnt3.L, gxylt1.L, gxylt2.L, gyg1.L, gyg1.S, gyg2.L, gys1.L, has1.S, has2.L, has2.S, has3.S, lfng.L, lfng.S, mgat1.L,
mgat1.S, mgat2.L, mgat2.S, mgat2l.L, mgat3.L, mgat3.S, mgat4a.L, mgat4a.S, mgat4d.L, mgat4d.S, mgat4g.S, mgat5.L, mgat5b.L, ogt.L, piga.L, pigc.L, pigp.L, pigq.L, poglut1.S, pomgnt1.S, pomgnt2.L, rfng.L, rxylt1.S, ugcg.L, ugcg.S,
uggt1.L, uggt2.L, uggt2.S, XB5871033.L, XB5871033.S, XB990816.L, XB990816.S, xxylt1.S, xylt1.L, xylt1.S, xylt2.L

GO term: UDP-glycosyltransferase activity
Catalysis of the transfer of a glycosyl group from a UDP-sugar to a small hydrophobic molecule.
Identifier: GO:0008194
Parent terms: is a glycosyltransferase activity
Child terms with annotated genes: acetylglucosaminyltransferase activity (47); acetylgalactosaminyltransferase activity (30); glucuronosyltransferase activity (16); UDP-galactosyltransferase activity (32); UDP-glucosyltransferase activity (11); UDP-xylosyltransferase activity (9); hyaluronan synthase activity (4)
